PFOCR Pathway Figure Associations 2023
Organism: Homo sapiens
Source: Harmonizome

MYC, SHH, SMO, SUFU (PMC2659383__F3; SHH signaling pathway components that have been employed in the production of genetically engineered mouse models (Pathway Figure Optical Character Recognition, ))
CD4, IL17A, IL21, IL22, IL4, STAT3 (PMC2892252__F1; Host responses to Candida albicans: Th17 cells and mucosal candidiasis (Pathway Figure Optical Character Recognition, ))
CEBPA, FSHR, MMP2, MYC, TIMP2 (PMC3223252__F7; A refined model shows MEHP-decreased TIMP2 expression in Sertoli cells is mediated by the inactivation of CEBPA and the activation of MYC and is dependent upon the FSH-stimulated cAMP signaling pathway (Pathway Figure Optical Character Recognition, ))
ADAM12, ADAM17, HBEGF, MMP2, MMP7, TGFA (PMC2729812__F1; Proposed pathway from pressure overload to LV hypertrophy and fibrosis (Pathway Figure Optical Character Recognition, ))
ATG12, ATG5, MTOR (PMC2770887__F1; ER stress-induced signaling pathways that mediate autophagy (Pathway Figure Optical Character Recognition, ))
ATM, ATR, ATRIP, RAD51, TOPBP1, WRN (PMC3091524__F3; Role of ATR- or ATM-dependent modulation of WRN function in promoting correct recovery from replication arrest (Pathway Figure Optical Character Recognition, ))
CBL, CRK, FAS, GOPC, GRB2, MTOR (PMC2649808__F5; Comparative Proteomic Phenotyping of Cell Lines and Primary Cells to Assess Preservation of Cell Type-specific Functions (Pathway Figure Optical Character Recognition, ))
IRF3, MAL, MYD88, TIRAP, TLR3, TLR4 (PMC3250173__F7; TLR3/TLR4-mediated signaling pathways (Pathway Figure Optical Character Recognition, ))
RHEB, SALL4, TSC1, TSC2 (PMC3091517__F3; Interactions between the Ras/Raf/MEK/ERK, Ras/PI3K/PTEN/mTOR and Wnt/Beta-Catenin Pathways that Result in the Regulation of Protein Translation and Gene Transcription (Pathway Figure Optical Character Recognition, ))
IL2, IL3, IL4, IL5, IL6, IL7 (PMC3017081__F3; Crosstalk between interleukin signalling pathways (Pathway Figure Optical Character Recognition, ))
ELN, RPE, SDHA, SDHC, TKT (PMC2743287__F5; Time-Resolved Transcriptome Analysis of Bacillus subtilis Responding to Valine, Glutamate, and Glutamine (Pathway Figure Optical Character Recognition, ))
CDC37, MALT1, TNF, TRADD, TRAF1, TRAF2 (PMC2696359__F1; TNF-Induced MAP Kinase Activation Oscillates in Time (Pathway Figure Optical Character Recognition, ))
CD40, LTBR, RELB, TRAF1, TRAF2, TRAF3 (PMC3218875__F2; Noncanonical NFKB signalling (Pathway Figure Optical Character Recognition, ))
IRF3, MYD88, TLR4 (PMC2424295__F2; Feedback loops in NFKB signaling (Pathway Figure Optical Character Recognition, ))
BDNF, GDNF, NGF (PMC2838200__F3; Proposed scheme for how macrophage-based nanoparticle drug delivery could affect disease outcomes in neurodegenerative disorders (Pathway Figure Optical Character Recognition, ))
ALAD, CPO, MB (PMC2360674__F8; Schematic of porphyrin-synthetic pathway to illustrate potential control points for increased PpIX accumulation (Pathway Figure Optical Character Recognition, ))
AR, E2F1, PHB1 (PMC2234581__F8; Working Model for Multifunctional Proteins PHB and REAPHB and REA are able to interact with each other to form hetero-oligomers (Pathway Figure Optical Character Recognition, ))
BAD, BAX, BCL2, EGFR, MCL1 (PMC2874116__F2; Intrinsic pathway is deregulated in cancer (Pathway Figure Optical Character Recognition, ))
ELOVL1, ELOVL2, ELOVL3, ELOVL4, ELOVL5 (PMC2525561__F4; Schematic diagram of in vivo n3 VLC-PUFA biosynthetic pathway mediated by ELOVL4 and other ELO families [modified after Suh and Clandinin ()] (Pathway Figure Optical Character Recognition, ))
AR, ILK, SIRT1 (PMC2872486__F8; An antagonism between the AKT and beta-adrenergic signaling pathways mediated through their reciprocal effects on miR-199a-5p (Pathway Figure Optical Character Recognition, ))
APC, LORICRIN, PTEN (PMC3033586__F3; Hypothetical scheme for bacteria-regulated intestinal stem cells and tumorigenesis (Pathway Figure Optical Character Recognition, ))
APP, BDNF, HAP1, HTT, NGF (PMC3206090__F2; Convergent pathogenic pathways in Alzheimer's and Huntington disease: Shared targets for drug development (Pathway Figure Optical Character Recognition, ))
EGFR, IL6, IL6R (PMC3228122__F1; Proposed unified model of the pathophysiology of CD representing the different known and suggested mechanisms involved in that disease (Pathway Figure Optical Character Recognition, ))
MTOR, RHEB, TSC1, TSC2 (PMC2981507__F2; Therapeutic interventions for fragile X syndrome (Pathway Figure Optical Character Recognition, ))
MTOR, PDCD4, PDK1, PTEN, RICTOR (PMC3131451__F1; The PI3K/mTOR signaling pathway highlighting the phosphorylation sites tested in our cellular and biochemical assays (Pathway Figure Optical Character Recognition, ))
CDC20, KNL1, MCC, UBE2S (PMC2990540__F1; APC/C inhibition is regulated by signalling within the cytoplasm (a) and at the kinetochore (b) (Pathway Figure Optical Character Recognition, ))
APAF1, BAD, PTEN (PMC155638__F3; Hypoxic activation of apoptosis pathways (Pathway Figure Optical Character Recognition, ))
IRS1, MTOR, PDK1, PDK2, PTEN, RICTOR (PMC2880683__F1; Insulin signaling pathway (Pathway Figure Optical Character Recognition, ))
BCR, GSK3B, MYC (PMC1371031__F4; Model on Bcr effects on Beta-catenin (Pathway Figure Optical Character Recognition, ))
ATF4, ATF6, ELF2, TRAF2, XBP1 (PMC2151841__F4; Signal transduction pathway in the UPR (Pathway Figure Optical Character Recognition, ))
